ZNF524 (zinc finger protein 524)
Homo sapiens, DoRothEA, low-confidence levels D and E

Confidence scale: A (highest, curated) to E (lowest, predicted from motifs or co-expression)

Confidence E, positive mode of regulation (833):
ABCA7, ABHD14A, ABHD14B, ABHD17A, ABHD8, ABTB1, ACAD10, ACOT13, ACOT8, ADAM17, ADAP1, ADAT3, ADCK2, ADCK5, ADISSP, AFF4, AGAP3, AIP, AKR1A1, AKR7A2, AKT1S1, ALDH16A1, ALKBH7, AMDHD2, ANAPC11,
ANAPC16, ANG, ANKRD13C-DT, ANO8, ANTKMT, ANXA7, AP1S1, AP4M1, APBA3, APRT, ARF4, ARL2, ARMC8, ARPC1A, ARRDC1, ARSA, ASPSCR1, ATP13A3, ATP2A2, ATP5F1D, ATP5IF1, ATP5MC2, ATP5PO, ATP6V1F, ATPAF2,
AUP1, AURKAIP1, B3GALNT2, B3GALT4, B3GNT8, BAD, BAG6, BAX, BBLN, BCAT2, BCKDK, BCL7C, BHLHE40, BICRA, BLOC1S1, BLOC1S3, BLTP3B, BLVRB, BOLA1, BORCS6, BPNT2, BRI3, BRK1, BTBD2, BTBD6,
C11orf68, C14orf93, C15orf61, C16orf86, C19orf25, C19orf53, C1orf35, C1orf50, C1orf56, C8orf82, CABLES1, CACFD1, CALHM2, CC2D1A, CCDC106, CCDC124, CCDC22, CCDC61, CCDC85B, CCNQ, CCS, CD320, CDC27, CDC34, CDIPT,
CDK10, CDK2AP2, CDK5, CDPF1, CERS4, CFAP45, CFDP1, CHCHD1, CHCHD5, CHD1, CHMP1A, CHMP6, CHRNB1, CHST12, CIAO2B, CIAO3, CINP, CISD3, CIZ1, CLDN15, CLINT1, CLN3, CLTA, CLTB, CNFN,
CNPY3, COA3, COA8, COG4, COMMD5, COMMD7, COMT, COMTD1, COPA, COPS9, CORO1B, COX14, COX4I1, COX5B, CPEB4, CPLANE2, CPTP, CRELD1, CRY1, CSNK1A1, CST3, CTBP1, CTDNEP1, CTDSP1, CTSD,
CTU1, CUEDC2, CUTA, DALRD3, DCTN2, DCTN3, DCXR, DDRGK1, DDT, DDX24, DEAF1, DEDD2, DGAT1, DGCR6L, DHPS, DHRS4, DHRS4L2, DHRSX, DHX15, DHX36, DIS3, DMAC1, DMAC2, DNAJB2, DNAJC4,
DNAL4, DNM1L, DOHH, DOK1, DPM3, DPP7, DTX2, DTYMK, DUSP23, DUT, DVL1, DYNC1LI2, DYNC2I2, DYNLRB1, DYRK1B, EAF1, EBPL, ECH1, ECI1, ECSIT, EDF1, EEF1D, EEFSEC, EHMT2, EIF3F,
EIF3G, EIF3K, EIF4EBP3, EIF4G3, ELOB, ELOF1, EMC6, ENDOG, ENKD1, ENTREP3, ENY2, EPN1, ERGIC3, ERP29, ETV2, EVA1B, EXOSC5, FAAP20, FAM110A, FAM174C, FAM234A, FAM3A, FAM50A, FAM53B, FAM89B,
FAM91A1, FANCE, FASTK, FBF1, FBXL15, FBXL8, FBXO46, FBXW4, FBXW5, FBXW9, FDX2, FDXR, FIZ1, FKBP14, FKBP2, FKBP8, FNDC3A, FNTB, FOXO4, FRAT1, FRAT2, FUZ, GABARAP, GADD45GIP1, GALK1,
GARIN5A, GAS2L1, GATD1, GCHFR, GFER, GGA1, GHDC, GIPC1, GLI4, GNPTG, GOLT1B, GPR108, GPR137, GPS1, GPX1, GPX4, GSDMD, GSTP1, GTPBP6, H2AX, HACL2, HAGH, HAT1, HAUS4, HDAC10,
HDAC11, HDDC3, HDHD3, HDHD5, HEBP1, HEXD, HIGD2A, HIPK3, HMG20B, HMGCL, HNRNPK, HNRNPR, HOMER3, HPS1, HRAS, HS1BP3, HSD11B1L, HSPA13, HSPA14, HSPB1, HSPBP1, IARS1, IDH3A, IFI27L2, IGBP1,
IL17RC, ING4, INO80E, INTS1, IRF2BP1, IRF3, ISCA2, IZUMO4, JAGN1, JOSD2, JTB, KCTD10, KCTD20, KEAP1, KIAA2013, KIFC2, KLHDC3, KPNA1, KRT10-AS1, LAGE3, LAMTOR1, LAMTOR2, LAMTOR4, LCMT1, LENG1,
LENG9, LHPP, LIN7B, LMNTD2, LRFN3, LRP3, LRRC23, LRRC45, LRRC61, LSM10, LSM2, LSM4, LSM7, LYL1, LYPLA2, LYSET, MACROD1, MAD1L1, MAF1, MAGIX, MAP2K2, MAP2K5, MAP3K10, MAP3K11, MAPRE1,
MAZ, MBLAC1, MBOAT7, MCAT, MCOLN1, MCRIP1, MCRIP2, MEA1, MED11, MED14, MED16, MEN1, MESP1, METRN, METTL23, METTL25B, METTL26, MEX3D, MGAT4B, MGMT, MGST2, MIB2, MIEN1, MINDY1, MISP3,
MKNK2, MLST8, MOB1B, MOB2, MOB3A, MON1A, MOSPD3, MPG, MPLKIP, MPND, MPST, MRPL11, MRPL23, MRPL27, MRPL28, MRPL34, MRPL41, MRPL43, MRPL45, MRPL48, MRPL51, MRPL55, MRPL57, MRPS18B, MRPS2,
MRPS24, MRPS26, MRPS34, MTMR6, MUS81, MVB12A, MXD4, MYG1, MYPOP, MZF1, MZT2A, MZT2B, NAA25, NAA38, NAA60, NAGPA, NAIF1, NAPRT, NAPSA, NDUFA13, NDUFA2, NDUFA3, NDUFB10, NDUFB11, NDUFB7,
NDUFC1, NDUFS7, NECAP2, NEDD8, NELFB, NENF, NFKBIL1, NHERF2, NME3, NMRAL1, NOA1, NOB1, NOL3, NOP53, NOSIP, NPDC1, NPRL3, NR1H2, NR2F6, NSMCE1, NTHL1, NUBP2, NUCKS1, NUDT14, NUDT16L1,
NUDT18, NUDT2, NUDT8, NUP153, NUP98, NUPR1, OAZ1, OCEL1, OPA1, OPN1SW, ORAI3, OST4, OXLD1, PACS2, PACSIN3, PAOX, PARD6A, PAXX, PCBD1, PCED1A, PCGF1, PCSK4, PCYT1A, PDRG1, PELI3,
PET100, PEX11G, PEX6, PGLS, PHB2, PHKA2, PHPT1, PIAS4, PIGQ, PIGV, PIH1D1, PIN1, PIP5K1A, PKN1, PLEKHJ1, PMM1, PMVK, PNKD, PNPLA2, PNPLA6, POLE4, POLL, POLR1F, POLR2I, POLR2J,
POP7, PPCDC, PPDPF, PPM1N, PPP1CA, PPP1R16A, PPP1R26, PPP1R37, PPP2R3B, PQBP1, PRDX5, PRKAA1, PRKCSH, PRPF40A, PRR14, PRRC2C, PSENEN, PSMA3, PSPN, PTDSS2, PTOV1, PTPN18, PUSL1, PWWP2B, PYCARD,
PYGO2, R3HCC1, RAB11B, RAB1B, RAB21, RAB40C, RABAC1, RABEP2, RABL6, RACK1, RALY, RANGRF, RASSF7, RBCK1, RBM10, RBM12, RBM25, RBM3, RCC1L, RCCD1, RCE1, REEP4, REPIN1, RETREG2, RETREG3,
REX1BD, REXO4, RFNG, RFX1, RFXANK, RGL2, RHOD, RILP, RITA1, RNASEH2A, RNASEH2C, RNF130, RNF167, RNF181, RNF208, RNH1, RNPEPL1, RPL10, RPL11, RPL13, RPL13A, RPL18, RPL18A, RPL27A, RPL28,
RPL29, RPL36, RPL37A, RPL38, RPL6, RPL7A, RPL8, RPLP1, RPLP2, RPP25, RPP25L, RPS11, RPS15, RPS15A, RPS16, RPS19, RPS19BP1, RPS2, RPS20, RPS21, RPS27, RPS27L, RPS28, RPS3, RPS5,
RPS6KA4, RPS9, RPSA, RPUSD1, RPUSD3, RPUSD4, RRAS, RRN3, RSAD1, RTL8A, SAC3D1, SAMD1, SAT2, SCAMP3, SCAND1, SCRIB, SCYL2, SDHAF1, SDHAF2, SEC23A, SEC23IP, SELENOH, SELENOI, SERF2, SERGEF,
SGTA, SH2B1, SH2B2, SH3BP5L, SH3GLB2, SHARPIN, SHKBP1, SHROOM1, SIGIRR, SIRT2, SIX5, SLC12A9, SLC25A1, SLC25A11, SLC25A6, SLC27A1, SLC27A5, SLC33A2, SLC35A1, SLC37A4, SLC38A10, SLC39A3, SLC4A7, SLC68A1, SLC71A1,
SLC75A1, SMDT1, SMIM1, SMIM20, SMIM26, SMIM29, SMUG1, SNAPC2, SNAPIN, SNRNP35, SPHK2, SPR, SPSB2, SSBP4, SSNA1, STARD10, STK11, STK25, STK32C, STUB1, STX10, STYXL1, SUGP1, SURF1, SURF2,
SVBP, SWI5, SYNGR2, TADA3, TAFAZZIN, TARBP2, TBC1D10B, TBC1D17, TBC1D22A, TBCD, TBX6, TECR, TEX264, TFAP4, THAP11, THAP3, THAP4, THAP7, THAP8, THEM6, TIGD5, TIMM17B, TIMM23B, TIMM29, TIMMDC1,
TM7SF2, TM9SF3, TMCO4, TMEM101, TMEM115, TMEM120A, TMEM129, TMEM141, TMEM160, TMEM161A, TMEM179B, TMEM187, TMEM203, TMEM219, TMEM238, TMEM250, TMEM256, TMEM42, TMEM52, TMEM60, TMEM79, TMEM94, TMF1, TMUB1, TNFRSF14,
TNFSF12, TOLLIP, TOP1MT, TOR2A, TP53I13, TPGS1, TPP2, TPRA1, TPRG1L, TPRN, TRADD, TRAF2, TRAPPC1, TRAPPC2L, TRAPPC3, TRAPPC5, TRIM33, TRIR, TRMT112, TRMT2A, TRPT1, TSC22D4, TSEN34, TSLIG3C, TSPO,
TSR3, TSTD2, TUSC2, TWF2, TXN2, TYSND1, UBA52, UBAC1, UBE2J2, UBE2K, UBE4B, UBL7, UBR1, UBR3, UBXN1, UBXN6, UCK1, UCN, UFC1, UGGT2, UQCC3, UQCR10, URM1, USE1, USF2,
USP14, UXT, VEGFB, VPS28, VPS51, VSIG10L, WBP11, WDR13, WDR18, WDR24, WDR83OS, WRN, XKR8, XRCC1, XTBD1, YDJC, YIF1A, YIF1B, YIPF3, YJU2, YME1L1, YPEL3, YTHDC2, ZBTB3, ZBTB45,
ZDHHC12, ZDHHC8, ZFAND2B, ZFTRAF1, ZFYVE19, ZMAT5, ZNF205, ZNF213, ZNF219, ZNF282, ZNF32, ZNF341, ZNF358, ZNF414, ZNF428, ZNF444, ZNF467, ZNF511, ZNF579, ZNF580, ZNF581, ZNF653, ZNF688, ZNF691, ZNF768,
ZNF771, ZNF775, ZNF787, ZNF837, ZNF865, ZNHIT1, ZNHIT2, ZSWIM7
